Transcription factor: IRF4 (interferon regulatory factor 4)
Species: Homo sapiens
Database: ChEA3 tissue library, other lower GI
Content: genes co-expressed with the factor in samples of this tissue

Co-expressed genes (300):
PIM2, JCHAIN, IGKV3D-11, CH17-212P11.4, IGHV3-73, IGKV1-8, IGKV1D-33, RGS1, GPR15, IGHV3-7, PIGR, IGKV1D-17, IGLV5-45, IGHM, IGLV10-54, IGKV2-30, IGKV1D-16, IGHV2-70, SLAMF7, SLC6A14, IGHV3-15, TENT5C, IGKV1-16, IGKV1-39, IGLV2-23,
IGLV2-14, IGHV4-59, IGLC2, IGHV3-21, CYTIP, SEMG1, IGLL5, CTLA4, IGLV9-49, SEMG2, VDAC2P3, S100A7, IGHV4-39, IGHV3-53, PLAC8, CD163L1, IGLC3, IL10RA, IGHV1OR15-1, RP11-294C11.4, WDFY4, PRKCB, HNRNPA1P70, IGHA1, CTSS,
IGHV3-74, IGHV3-33, IGLV2-11, IKZF1, DOCK2, ELOA3DP, IGLV2-8, PGLYRP4, CASP1, IL17A, PPP1R16B, IGHA2, CASP5, IGHV1-46, NOS2, KCNA3, RASSF5, IGLV7-43, IGLV3-27, IGLV1-44, GPR183, HLA-DRA, ATP10B, PIK3CG, STK17B,
IGKV1-5, IRF8, CH17-60O17.7, IGKV5-2, IGKV3D-20, IGKV2OR22-4, IGHV1-2, IGLV3-1, IGHV4-34, MS4A7, ICOS, CD69, GVINP1, IGLV1-47, TXNDC5, IGKV4-1, H2AC18, AD000091.3, PTPRC, DMBT1, GPRIN3, DUOX2, IGHV1-18, ADTRP, IGHV6-1,
IGLC1, JAML, CD79A, FAM30C, TAGAP, PTGER4, PRELID2, FCGBP, MGAT4A, IGLV3-19, EDEM1, IGKV1-27, IGHV3OR16-13, IGKV3-11, OLFM4, NCKAP1L, HCLS1, RP11-1415C14.3, DNASE1L3, IGLVI-70, RAPGEF5, IGHV5-51, IGHV3-23, IGKV1-37, IGHV3-72,
IGHV1-3, IGHV3-30, H3C4, ADCY9, IGKV1D-8, IGHV3-20, RP11-294C11.2, CH17-60O17.5, IGKV6-21, IGKV2D-29, HSD3B2, INPP5D, CCR2, IGLV5-37, HTR4, IGKV2-24, DEFA4, CASP10, IGHV2-5, AOAH, FUCA1, NCOA7, CCL20, IGHV2-26, B2M,
SPINK1, RP11-114M1.3, CTA-326K9.1, H2BC12L, ADH1B, REG1A, MCL1, NFKBIZ, FYB1, IGHV1OR16-1, IGKV3-15, CCL24, DEFA3, REG3A, SLC37A1, FOS, DOCK8, CR2, TRBC2, IGLV1-51, ASS1, PROX1, MS4A6A, IGHV3-64, RP11-294C11.5,
CFB, GSDMB, FGD2, KRT1, RCSD1, DEFA1, HLA-DRB1, CHMP1B, TNFRSF11A, GFI1, NCF4, DUSP1, CCR9, IGKV3-20, AC141272.1, MPEG1, CH17-224D4.1, IGLV4-3, IGLV5-48, H1-2, LCK, DOCK10, REG1B, TMPRSS2, PAX5,
IGKV1-17, IGHV1-69, C12orf42, ELF3, CD38, CYBB, MUC4, LCN2, CYSLTR1, AL133244.1, SEL1L3, CYLD, IGKV2D-28, IGKV2-28, IL7R, ADGRG7, IGKV3D-15, GCNT3, IGLV3-10, HLA-DPA1, KCNS3, FUT3, IGKV1-12, AC092580.1, P2RX5,
BTK, C1QB, AC233755.2, SYK, H1-5, KLHL6, IGHV3-16, SIRPG, MBNL1, CCL28, RP11-470B22.1, IGLV3-25, CMKLR1, GIMAP6, MORC4, IGHV4-28, VCAM1, RP11-457D20.2, IL22, SLAMF1, STAB1, TRAV8-2, IGHV4-61, VDR, TNFSF8,
HCG4P11, CD247, TRIB1, GSKIP, CCL11, SERPINB1, APOL6, CRACR2A, ST8SIA4, TSPAN8, ARHGAP25, DEFA5, DEF6, ELL2, GIMAP5, TRBV12-3, COL6A5, RTEL1P1, ARHGAP30, IGLV2-18, UBASH3A, RAD17P1, RPS6KA3, YPEL2, PPARGC1B,
IGLV4-69, ANKRD36BP2, ARHGAP9, MS4A1, RAC2, IRAG2, SMAP2, STEAP2, CARMIL1, LYN, ARHGDIB, DENND2D, CSF2RB, MRC1, IGKV2D-18, CRYBG1, CSF1R, P2RY10, CLCA4, AMPD1, IGLV8-61, IGLV3-21, ARHGEF6, ATP8B4, B3GNT7
